Organism: Bos taurus
Source: Gene Ontology annotations
Aspect: molecular function
Evidence codes: IBA biological aspect of ancestor; IEA electronic annotation; ISS sequence or structural similarity

Genes annotated directly (8):
- ANKRD54 (ankyrin repeat domain 54): enables, IBA; IEA
- ATG13 (autophagy related 13): enables, IBA
- CDC37 (cell division cycle 37, HSP90 cochaperone): contributes to, IEA
- CSNK2B: enables, IEA; IBA
- PRKAG1: enables, ISS; IBA
- PRKAG2: enables, IBA; IEA
- PRKAG3: enables, ISS; IBA
- PRR5L (proline rich 5 like): enables, IBA

Further genes annotated to more specific terms (177):
A0A3Q1M2F6, ABI1, ABL1, AFAP1L2, AJUBA, AKT1S1, ALK, ALKAL1, ALKAL2, ALS2, ANGPT4, AREG, ATAD3A, AXIN1, BTC, CAB39, CALM2, CAMK2N1, CAMK2N2, CASP3, CCDC88A, CCL5, CCNA1, CCNA2, CCNB1,
CCNB2, CCNB3, CCNC, CCND1, CCND2, CCND3, CCNE1, CCNE2, CCNF, CCNG1, CCNG2, CCNH, CCNI2, CCNJ, CCNK, CCNL1, CCNL2, CCNO, CCNP, CCNQ, CCNT1, CCNT2, CCNYL1, CD40LG, CDK5R1,
CDK5R2, CDKN1A, CDKN1B, CDKN1C, CDKN2A, CDKN2B, CDKN2C, CDKN2D, CEP43, CIB1, CIMAP3, CKS1B, CKS2, CNOT12, CNPPD1, DAXX, DAZAP2, DBF4, DBF4B, DELE1, DEPTOR, DGKQ, DNAJC3, DUS2, EGFR,
EPO, ERCC6, EREG, ETAA1, FAM20A, G3N118, GHRL, GPRC5A, GPRC5B, GPRC5C, GREM1, GRM5, GSKIP, HBEGF, HEXIM1, HEXIM2, HSPA5, HSPB1, HTR2A, HYAL2, IBTK, IGF2, INKA1, INKA2, IQGAP1,
ITPRIP, KAT2B, LOC132345077, LOC617486, LRP6, MACROH2A1, MAP3K12, MAP3K13, MAP3K20, MAPRE3, MBIP, MLST8, MNAT1, MOB1A, MOB1B, MOB3A, MOB3B, MOB3C, MT3, NBN, NCKAP1L, NEK9, NOLC1, NPM1, PAK1IP1,
PAK2, PARP16, PARP8, PIK3CA, PKIA, PKIB, PKIG, PPEF2, PREX1, PREX2, PRKAR1A, PRKAR1B, PRKAR2A, PRKAR2B, PRKCD, PRKRIP1, PTPRB, PTPRC, QARS1, RAB13, RACK1, RAD50, RASIP1, RGCC, RHEB,
RHEBL1, RICTOR, RPLP1, RPTOR, SAMD15, SAV1, SH3BP5, SLC27A1, SMCR8, SPDYA, SPRED1, SPRED2, SPRED3, SPRY1, SPRY2, SPRY4, STK11, STRADA, STRADB, TCL1A, TCL1B, TGFB1, TOM1L1, TPX2, TRIB3,
WNK1, YWHAB

GO term: protein kinase regulator activity
Modulates the activity of a protein kinase, an enzyme which phosphorylates a protein.
Identifier: GO:0019887
Parent terms: is a kinase regulator activity
Child terms with annotated genes: protein kinase inhibitor activity (65); cAMP-dependent protein kinase regulator activity (9); phosphorylase kinase regulator activity (1); calcium-dependent protein kinase regulator activity (3); cyclin-dependent protein kinase regulator activity (44); protein kinase activator activity (93)
